Condensin (COND)
Drosophila melanogaster, FlyBase gene groups

Identifier: FBgg0000167
Parent terms: subgroup of Smc complexes (SMC-C)
Child terms with annotated genes: Condensin ii (COND-II) (4); Condensin i (COND-I) (5)

Condensin ii (COND-II) (4):
Cap-H2, SMC2, glu, Cap-D3

Condensin i (COND-I) (5):
Cap-G, SMC2, Cap-D2, glu, barr
